# Monocytes, Adipose

Organism: Homo sapiens
Source: singleCellBase
Tissue: Adipose

Markers, PMID 32066997 (3):
- S100A9 (S100 calcium binding protein A9)
- S100A12 (S100 calcium binding protein A12)
- S100A8 (S100 calcium binding protein A8)

Subtypes: CD16 monocytes
Papers: Single-cell analysis of Human adipose tissue identifies depot and disease specific cell types
